cytoplasmic side of lysosomal membrane (GO:0098574)
Homo sapiens, miEAA, GO Annotations indirect mature

microRNAs (228):
hsa-let-7b-5p, hsa-let-7g-5p, hsa-miR-1-3p, hsa-miR-100-5p, hsa-miR-106b-5p, hsa-miR-10a-5p, hsa-miR-10b-5p, hsa-miR-1179, hsa-miR-1193, hsa-miR-1207-5p, hsa-miR-122-5p, hsa-miR-1226-3p, hsa-miR-1234-3p, hsa-miR-124-3p, hsa-miR-1255a, hsa-miR-1255b-5p, hsa-miR-125a-3p, hsa-miR-125a-5p, hsa-miR-125b-5p, hsa-miR-1260b, hsa-miR-127-5p, hsa-miR-128-3p, hsa-miR-1285-5p, hsa-miR-1287-5p, hsa-miR-1293,
hsa-miR-1297, hsa-miR-1299, hsa-miR-1301-3p, hsa-miR-1303, hsa-miR-1304-3p, hsa-miR-1307-3p, hsa-miR-130a-3p, hsa-miR-130b-3p, hsa-miR-143-5p, hsa-miR-148a-3p, hsa-miR-148b-3p, hsa-miR-152-3p, hsa-miR-155-5p, hsa-miR-15a-5p, hsa-miR-15b-5p, hsa-miR-16-5p, hsa-miR-17-5p, hsa-miR-181a-5p, hsa-miR-181b-5p, hsa-miR-181c-5p, hsa-miR-181d-5p, hsa-miR-1825, hsa-miR-185-5p, hsa-miR-186-5p, hsa-miR-18a-5p,
hsa-miR-192-5p, hsa-miR-193b-3p, hsa-miR-193b-5p, hsa-miR-195-5p, hsa-miR-197-3p, hsa-miR-19b-3p, hsa-miR-205-5p, hsa-miR-215-5p, hsa-miR-216a-5p, hsa-miR-218-5p, hsa-miR-221-3p, hsa-miR-23b-3p, hsa-miR-24-3p, hsa-miR-25-3p, hsa-miR-2682-5p, hsa-miR-26a-5p, hsa-miR-26b-5p, hsa-miR-27a-3p, hsa-miR-296-3p, hsa-miR-301a-3p, hsa-miR-301b-3p, hsa-miR-30a-5p, hsa-miR-30c-5p, hsa-miR-30e-5p, hsa-miR-3135b,
hsa-miR-3138, hsa-miR-3150b-3p, hsa-miR-3187-3p, hsa-miR-320a-3p, hsa-miR-320e, hsa-miR-324-3p, hsa-miR-328-3p, hsa-miR-330-3p, hsa-miR-335-5p, hsa-miR-339-5p, hsa-miR-340-3p, hsa-miR-342-3p, hsa-miR-34b-5p, hsa-miR-361-3p, hsa-miR-362-5p, hsa-miR-363-5p, hsa-miR-3652, hsa-miR-3664-5p, hsa-miR-3666, hsa-miR-370-5p, hsa-miR-3714, hsa-miR-371a-5p, hsa-miR-371b-5p, hsa-miR-372-5p, hsa-miR-373-5p,
hsa-miR-375-3p, hsa-miR-378a-5p, hsa-miR-3928-5p, hsa-miR-3934-5p, hsa-miR-3940-3p, hsa-miR-3974, hsa-miR-3978, hsa-miR-411-5p, hsa-miR-412-3p, hsa-miR-421, hsa-miR-423-3p, hsa-miR-4257, hsa-miR-4295, hsa-miR-4303, hsa-miR-4328, hsa-miR-4421, hsa-miR-4422, hsa-miR-4430, hsa-miR-4435, hsa-miR-4441, hsa-miR-4457, hsa-miR-4465, hsa-miR-4474-3p, hsa-miR-4476, hsa-miR-4482-3p,
hsa-miR-4483, hsa-miR-4484, hsa-miR-449c-5p, hsa-miR-4520-3p, hsa-miR-454-3p, hsa-miR-455-3p, hsa-miR-4634, hsa-miR-4638-5p, hsa-miR-4639-3p, hsa-miR-4649-3p, hsa-miR-4659a-5p, hsa-miR-4659b-5p, hsa-miR-4670-3p, hsa-miR-4676-5p, hsa-miR-4701-5p, hsa-miR-4712-3p, hsa-miR-4725-5p, hsa-miR-4731-3p, hsa-miR-4736, hsa-miR-4755-3p, hsa-miR-4761-5p, hsa-miR-4763-3p, hsa-miR-4776-3p, hsa-miR-4784, hsa-miR-4793-5p,
hsa-miR-4796-3p, hsa-miR-4801, hsa-miR-483-5p, hsa-miR-484, hsa-miR-497-5p, hsa-miR-500b-5p, hsa-miR-501-5p, hsa-miR-504-3p, hsa-miR-505-3p, hsa-miR-505-5p, hsa-miR-5186, hsa-miR-5196-3p, hsa-miR-548an, hsa-miR-548az-5p, hsa-miR-548m, hsa-miR-548s, hsa-miR-548t-5p, hsa-miR-5590-5p, hsa-miR-5693, hsa-miR-5697, hsa-miR-5698, hsa-miR-5699-3p, hsa-miR-575, hsa-miR-588, hsa-miR-595,
hsa-miR-6128, hsa-miR-6134, hsa-miR-615-3p, hsa-miR-616-5p, hsa-miR-617, hsa-miR-640, hsa-miR-6499-3p, hsa-miR-6516-5p, hsa-miR-652-3p, hsa-miR-663a, hsa-miR-663b, hsa-miR-665, hsa-miR-6729-3p, hsa-miR-6732-5p, hsa-miR-6744-5p, hsa-miR-6745, hsa-miR-6748-5p, hsa-miR-6756-5p, hsa-miR-6766-5p, hsa-miR-6768-3p, hsa-miR-6777-3p, hsa-miR-6790-3p, hsa-miR-6793-3p, hsa-miR-6794-3p, hsa-miR-6806-3p,
hsa-miR-6807-5p, hsa-miR-6821-3p, hsa-miR-6832-5p, hsa-miR-6840-3p, hsa-miR-6870-3p, hsa-miR-6876-5p, hsa-miR-6888-5p, hsa-miR-7-5p, hsa-miR-7107-5p, hsa-miR-7108-5p, hsa-miR-7150, hsa-miR-7151-5p, hsa-miR-7159-3p, hsa-miR-7162-3p, hsa-miR-744-5p, hsa-miR-764, hsa-miR-765, hsa-miR-8065, hsa-miR-8071, hsa-miR-8083, hsa-miR-875-3p, hsa-miR-877-5p, hsa-miR-92a-3p, hsa-miR-93-3p, hsa-miR-93-5p,
hsa-miR-936, hsa-miR-95-5p, hsa-miR-96-5p
